# GOMF_L_SERINE_TRANSMEMBRANE_TRANSPORTER_ACTIVITY

Organism: Homo sapiens
Source: MSigDB 2026.2.Hs, GO molecular function

L-serine transmembrane transporter activity

Members (7):
- SFXN1 (sideroflexin 1)
- SLC38A5 (solute carrier family 38 member 5)
- SLC1A4 (solute carrier family 1 member 4)
- SLC1A5 (solute carrier family 1 member 5)
- SLC38A2 (solute carrier family 38 member 2)
- SFXN3 (sideroflexin 3)
- SLC7A10 (solute carrier family 7 member 10)

Exact source: GO:0015194
